LINC01968
Homo sapiens, Enrichr library lncHUB lncRNA Co-Expression

Set type: genes whose expression correlates most with the named gene across public RNA-seq samples
Resource: https://amp.pharm.mssm.edu/lnchub/

Genes (100):
- AGBL5 (AGBL carboxypeptidase 5)
- AHDC1 (AT-hook DNA binding motif containing 1)
- ALG1L2 (ALG1 chitobiosyldiphosphodolichol beta-mannosyltransferase like 2)
- ALG3 (ALG3 alpha-1,3- mannosyltransferase)
- ANTXRL (ANTXR like)
- ARL13B (ARF like GTPase 13B)
- BCAM (basal cell adhesion molecule (Lutheran blood group))
- BHLHE41 (basic helix-loop-helix family member e41)
- BLACAT1 (BLACAT1 overlapping LEMD1 locus)
- C10orf95 (chromosome 10 open reading frame 95)
- CDKN2A (cyclin dependent kinase inhibitor 2A)
- CEBPB (CCAAT enhancer binding protein beta)
- CHRAC1 (chromatin accessibility complex subunit 1)
- CLDN16 (claudin 16)
- CTU1 (cytosolic thiouridylase subunit 1)
- DAPK2 (death associated protein kinase 2)
- DCSTAMP (dendrocyte expressed seven transmembrane protein)
- DNAJC19 (DnaJ heat shock protein family (Hsp40) member C19)
- DOK7 (docking protein 7)
- DVL3 (dishevelled segment polarity protein 3)
- EMX2 (empty spiracles homeobox 2)
- EPHX4 (epoxide hydrolase 4)
- F8A2 (coagulation factor VIII associated 2)
- FAM43A (family with sequence similarity 43 member A)
- FOLR1 (folate receptor alpha)
- FTH1 (ferritin heavy chain 1)
- GAL3ST3 (galactose-3-O-sulfotransferase 3)
- GARIN5A (golgi associated RAB2 interactor 5A)
- HOXD3 (homeobox D3)
- HOXD4 (homeobox D4)
- HSF1 (heat shock transcription factor 1)
- IRF2BPL (interferon regulatory factor 2 binding protein like)
- KCNK15 (potassium two pore domain channel subfamily K member 15)
- KIAA1217 (KIAA1217)
- KLHL14 (kelch like family member 14)
- KLK5 (kallikrein related peptidase 5)
- KLK6 (kallikrein related peptidase 6)
- KLK7 (kallikrein related peptidase 7)
- KLK8 (kallikrein related peptidase 8)
- LCN12 (lipocalin 12)
- LEMD1 (LEM domain containing 1)
- LY6E (lymphocyte antigen 6 family member E)
- LYPD1 (LY6/PLAUR domain containing 1)
- LZTS3 (leucine zipper tumor suppressor family member 3)
- M1AP (meiosis 1 associated protein)
- MAGEF1 (MAGE family member F1)
- MAP3K13 (mitogen-activated protein kinase kinase kinase 13)
- MROH1 (maestro heat like repeat family member 1)
- MRPL3 (mitochondrial ribosomal protein L3)
- MUC15 (mucin 15, cell surface associated)
- MUC16 (mucin 16, cell surface associated)
- NAB2 (NGFI-A binding protein 2)
- NCBP2AS2 (NCBP2 antisense 2 (head to head))
- NPFFR1 (neuropeptide FF receptor 1)
- NPR1 (natriuretic peptide receptor 1)
- NR2F6 (nuclear receptor subfamily 2 group F member 6)
- NUAK2 (NUAK family kinase 2)
- PARS2 (prolyl-tRNA synthetase 2, mitochondrial)
- PAX8 (paired box 8)
- PPP1R2 (protein phosphatase 1 regulatory inhibitor subunit 2)
- PRICKLE3 (prickle planar cell polarity protein 3)
- PRKCI (protein kinase C iota)
- PTGS1 (prostaglandin-endoperoxide synthase 1)
- RAPGEF3 (Rap guanine nucleotide exchange factor 3)
- RBM38 (RNA binding motif protein 38)
- RCN2 (reticulocalbin 2)
- RFX1 (regulatory factor X1)
- RHEB (Ras homolog, mTORC1 binding)
- RPN1 (ribophorin I)
- RPRD2 (regulation of nuclear pre-mRNA domain containing 2)
- S100A1 (S100 calcium binding protein A1)
- S100A13 (S100 calcium binding protein A13)
- S100A5 (S100 calcium binding protein A5)
- SAMD10 (sterile alpha motif domain containing 10)
- SCGB1C1 (secretoglobin family 1C member 1)
- SCGB1C2 (secretoglobin family 1C member 2)
- SCNN1A (sodium channel epithelial 1 subunit alpha)
- SLC48A1 (solute carrier family 48 member 1)
- SLC4A11 (solute carrier family 4 member 11)
- SOX12 (SRY-box transcription factor 12)
- SPON1 (spondin 1)
- TATDN1 (TatD DNase domain containing 1)
- TMEM179B (transmembrane protein 179B)
- TMEM185B (transmembrane protein 185B)
- TMEM238 (transmembrane protein 238)
- TMEM69 (transmembrane protein 69)
- UCP2 (uncoupling protein 2)
- VDAC2 (voltage dependent anion channel 2)
- WNT10A (Wnt family member 10A)
- WT1 (WT1 transcription factor)
- XPR1 (xenotropic and polytropic retrovirus receptor 1)
- XXYLT1 (xyloside xylosyltransferase 1)
- ZBTB7C (zinc finger and BTB domain containing 7C)
- ZC3H3 (zinc finger CCCH-type containing 3)
- ZFP92 (ZFP92 zinc finger protein)
- ZNF467 (zinc finger protein 467)
- ZNF503 (zinc finger protein 503)
- ZNF579 (zinc finger protein 579)
- ZNF628 (zinc finger protein 628)
- ZNF687 (zinc finger protein 687)
